# decreased mature B cell number

Organism: Rattus norvegicus
Source: Rat Genome Database, Mammalian Phenotype annotations

reduced number of the mature form of B cells, a type of lymphocyte whose defining characteristic is the expression of an immunoglobulin complex

Genes whose perturbation gives this phenotype (2):
- Il2rg (interleukin 2 receptor subunit gamma): PMID:29688994
- Rag1 (recombination activating 1): PMID:29688994

Further genes annotated to more specific terms (1):
Rag2

Identifier: MP:0008211
Synonyms: decreased number of mature B cells; decreased number of mature B lymphocytes; decreased number of mature B-cells; decreased number of mature B-lymphocytes; reduced mature B cell number
Parent terms: is a decreased B cell number; is a abnormal mature B cell number
Child terms with annotated genes: absent mature B cells (1)
